Organism: Danio rerio
Source: ZFIN single-gene phenotypes, by affected structure or process
Aspect: zebrafish anatomy

Genes whose perturbation gives this phenotype (1):
- fgfr3 (fibroblast growth factor receptor 3): (decreased length) fgfr3<zf3389/zf3389> (AB) ZDB-PUB-200710-20; (decreased length) fgfr3<zf3388/zf3388> (AB) ZDB-PUB-200710-20

Further genes annotated to more specific terms (238):
tcf7l1a nucleolin fam20b colec11 lit itga8 kat2a sox9a vdrb ccn2a meis1b wls nomo mkxa eif3ea nup107 fsta unm_te292d polr1d bum creb3l2 s1pr2 unm_t30462 hdac4 wnt5b
b4galt7 hmgcrb acvr2ba foxc1a nup62l hdac1 myf5 nolc1 unm_t30734 marcksa l1camb dlx5a erc1b ece1 tasp1 poc1b ednrab b3gat3 smarcal1 trpm7 acvr2aa polr1c cdkl5 runx3 kat6a
aldh1a2 emx2 pmm2 ptch1 uxs1 wars1 tgfb3 gcm2 dchs2 unc45b panx3 ltv1 wnt9b fgf10a duk nkx3-2 rix ptch2 mef2ca nansa alx1 gpc4 unm_tx238c ext2 cfdp1
grem2b olfm1a col11a1a lrp5 cygb1 tshz2 h3-3a dlx1a chd7 marcksb caspa hes4 nr2f5 ube2ib rfc2 sufu pes1 src gpatch3 gper1 macc1 prdm16 kat2b fat3a ostn
crispld2 atp2b1a dmrt2b cax1 foxe1 shox tfap2a mecom med14 tnnt2a unm_to259b tbx1 gdf11 clcn7 wdr82 dcn jag1b masp1 tfap2e adamts2a unm_ti236 koi unm_tz249 rbm24a specc1
unm_tc4 barx1 bka crtap pth1a wnt11f2 ihha faf1 egr1 fgf20a msmo1 ids unm_t30356 kdm6a fgf3 hamp stra6 fosab unm_t30619 itga5 pax9 esr1 nkx2-5 foxi1 pappa2
tmem165 psmb1 sox9b jag1a ip6k2a unm_tg414a foxl1 rmrp mynn sec61a1a plcb3 unm_tq253g notch2 fgfrl1a mmachc acvrl1 rspo3 pitx2 foxd3 rerea smarca4a slc10a7 unm_tx224 cyp1b1 vwa1
unm_t30354 gba1 edn1 sbds brpf1 apa psmc6 rspo2 ric1 disc1 gnptab vgll2a unm_th5d wib gon4lb knz ocrl pbx4 scxa slc35b2 unc45a rnf2 dlx6a fscn1a pls3
grhl3 cyp26b1 chn esr2a skib dcaf7 wnt16 col11a2 unm_t31535 sox32 irx7 ccn6 bil cnbpa stat3 unm_t30363 tp73 fam50a fras1 dlx2a disp1 pou3f3b itpr1b ahr2 fn1a
furina spns2 unm_t30364 rfc5 wdr11 sp7 fgf8a smc5 nkx2-3 unm_tft72 gfpt1 prdm1a phf21ab

Phenotype: suspensorium
Identifier: ZFA:0000444
Synonyms: hyopalatine; suspensoria
Parent terms: is a anatomical entity; is a anatomical cluster; part of splanchnocranium
Child terms with annotated genes: palatoquadrate arch (188); dorsal hyoid arch (130)
